protein import into peroxisome matrix
Candida parapsilosis CDC317, Gene Ontology annotations

The import of proteins into the peroxisomal matrix. A peroxisome targeting signal (PTS) binds to a soluble receptor protein in the cytosol, and the resulting complex then binds to a receptor protein in the peroxisome membrane and is imported. The cargo protein is then released into the peroxisome matrix.

Identifier: GO:0016558
Synonyms: peroxisome matrix protein import; protein transport to peroxisome matrix
Parent terms: is a peroxisomal membrane transport; is a protein transmembrane import into intracellular organelle; is a protein localization to peroxisome; is a establishment of protein localization to peroxisome
Aspect: biological process
Evidence codes: IEA electronic annotation

Genes annotated directly (1):
- PEX7 (Pex7p): acts upstream of or within, IEA
